Organism: Mus musculus
Source: Enrichr library miRTarBase 2017
Set type: experimentally supported targets of a microRNA
Resource: http://mirtarbase.mbc.nctu.edu.tw/

Genes (254):
Abcc9, Acer1, Aco1, Adra2b, Agl, Airim, Ajuba, Akap11, Ankub1, Aqp7, Arhgap19, Arl5a, Atad2, B4galnt2, Bach2, Bbs1, Birc5, Bloc1s3, Bpnt1, C12ORF56, C12ORF65, C5ar2, Ca8, Ca9, Casp3,
Cbfa2t2, Cbln3, Ccdc127, Cd151, Cd93, Cdk7, Celf2, Cenpl, Cep97, Cflar, Ciao2a, Cntnap2, Commd8, Cramp1, Csrnp3, Cyb5d2, Cybrd1, Dcbld2, Dclre1c, Ddhd2, Decr2, Dhrs7b, Dhx37, Dis3l, Dnajc1,
Dnase2a, Dqx1, Dsg3, Dtl, Dusp3, Dusp7, Dynll1, Ecm2, Ednra, Efr3b, Ehd4, Elmo2, Emc1, Eno2, Epb42, Ephx3, Ercc4, Ercc6, Exosc4, Fa2h, Fadd, Fam219b, Fbxo43, Fitm2, Fnip2,
Foxl1, Gaa, Gabrb2, Gal3st3, Gdpgp1, Gfpt1, Git2, Gjc3, Gla, Gls, Gmeb1, Gna13, Gnl3l, Gpr68, H2ac15, Has2, Ids, Ifnar1, Ift56, Il1rl1, Inpp5e, Irak2, Isg20l2, Itga4, Kcnj15,
Kcnk6, KIAA0408, KIAA1551, Kif1b, Kif24, Kl, Klhl41, Knop1, Lats1, Lix1, Lmtk2, Lpp, Lrrc58, Lrrn4cl, Man2a2, Map3k7, Marchf2, Mbd4, Mcc, Mcm5, Mdc1, Med18, Mfap1a, Mfn1, Mfsd11,
Mga, Mkrn3, Mmachc, Mmp25, Mrgprx2, Mroh1, Mrpl35, Mrpl40, Mrtfb, Msrb3, Mzt1, Ncan, Nip7, Nosip, Nrcam, Nsl1, Nucks1, Nucleolin, Ocln, Ooep, Orc4, Osbpl8, Oscp1, Ostf1, Otx1,
Pafah1b2, Parp11, Pctp, Pde4c, Pdxk, Pex13, Pin1, Plek, Pnpla3, Poglut3, Polr1b, Polr3gl, Ppm1k, Prdx1, Psmb11, Ptk6, Ptpn2, Pycr1, Qki, Rac2, Ramp1, Ranbp3l, Rbak, Rbm11, Rbm34,
Rbm8a, Rbms2, Rfxank, Riok3, Rmi2, Rnd1, Rspry1, Sack1d, Samd8, Sap18, Senp5, Senp8, Sfxn3, Sgms2, Siglece, Siral2, Slc15a1, Slc25a51, Slc27a1, Slc2a4, SLC35E2B, Slc3a2, Slc8b1, Sltm, Smad9,
Smco1, Smtnl2, Smyd3, Soat1, Sox7, Spib, Stam, Stom, Ston2, Supt7l, Syne2, Syt15, Tars2, Tasor, Tbc1d24, Tbl1xr1, Tcf25, Tex9, Tfam, Tigd3, Timmdc1, Tmx4, TNFRSF10A, Tor1aip2, Tox4,
Trim27, Trim36, Trmt10a, Tstd2, Ttyh1, Tube1, Ube2j2, Ube2v2, Usp45, Vsig10, Xkr8, Xkrx, Xpnpep3, Xpo1, Zbtb34, Zbtb44, Zbtb6, Zbtb8a, Zbtb8b, Zdbf2, Zdhhc3, Zfp354a, Zfp42, Zfp830, Zmat3,
ZNF317, ZNF443, ZNF444, ZNF799

Gene set: mmu-miR-706
